GO term: male gamete generation
Species: Danio rerio
Database: Gene Ontology annotations
Description: Generation of the male gamete; specialised haploid cells produced by meiosis and along with a female gamete takes part in sexual reproduction.
Identifier: GO:0048232
Parent terms: is a gamete generation
Child terms with annotated genes: male meiotic nuclear division (8); spermatogenesis (81)
Aspect: biological process
Evidence codes: ISS sequence or structural similarity

Genes annotated directly (1):
- prdm9 (PR domain containing 9): involved in, ISS

Further genes annotated to more specific terms (87):
- abhd2a (abhydrolase domain containing 2, acylglycerol lipase a)
- abhd2b (abhydrolase domain containing 2, acylglycerol lipase b)
- adgb (androglobin)
- agfg1a (ArfGAP with FG repeats 1a)
- agfg1b (ArfGAP with FG repeats 1b)
- alkbh5 (alkB homolog 5, RNA demethylase)
- armc2 (armadillo repeat containing 2)
- bag6l (BCL2 associated athanogene 6, like)
- bmpr2a (bone morphogenetic protein receptor type 2a)
- brca2 (BRCA2 DNA repair associated)
- ccdc136b (coiled-coil domain containing 136b)
- cdk21 (cyclin-dependent kinase 21)
- cdyl (chromodomain Y like)
- cep131 (centrosomal protein 131)
- cfap157 (cilia and flagella associated protein 157)
- cfap20 (cilia and flagella associated protein 20)
- cfap206 (cilia and flagella associated protein 206)
- cfap43 (cilia and flagella associated protein 43)
- cfap61 (cilia and flagella associated protein 61)
- cfap65 (cilia and flagella associated protein 65)
- cibar1 (CBY1 interacting BAR domain containing 1)
- cyp11a1.2 (cytochrome P450 family 11 subfamily A member 1, tandem duplicate 2)
- dazap1 (DAZ associated protein 1)
- dnaaf1 (dynein axonemal assembly factor 1)
- dnah12 (dynein, axonemal, heavy chain 12)
- dnah3 (dynein axonemal heavy chain 3)
- drc9 (dynein regulatory complex subunit 9)
- dzip1 (DAZ interacting zinc finger protein 1)
- e2f5 (E2F transcription factor 5)
- fshb (follicle stimulating hormone subunit beta)
- fxr1 (FMR1 autosomal homolog 1)
- hormad1 (HORMA domain containing 1)
- hsf5 (heat shock transcription factor 5)
- ift20 (intraflagellar transport 20 homolog (Chlamydomonas))
- igf3 (insulin-like growth factor 3)
- katnal1 (katanin p60 subunit A like 1)
- larp7 (La ribonucleoprotein 7, transcriptional regulator)
- lgr4 (leucine rich repeat containing G protein-coupled receptor 4)
- lhb (luteinizing hormone subunit beta)
- m1ap (meiosis 1 associated protein)
- mea1 (male-enhanced antigen 1)
- mei4 (meiosis-specific, MEI4 homolog (S. cerevisiae))
- meig1 (meiosis/spermiogenesis associated 1)
- meioc (meiosis specific with coiled-coil domain)
- mettl14 (methyltransferase 14, N6-adenosine-methyltransferase non-catalytic subunit)
- mettl3 (methyltransferase like 3)
- mlh1 (mutL homolog 1, colon cancer, nonpolyposis type 2 (E. coli))
- pafah1b3 (platelet-activating factor acetylhydrolase, isoform Ib, gamma subunit)
- piwil1 (piwi-like RNA-mediated gene silencing 1)
- piwil2 (piwi-like RNA-mediated gene silencing 2)
- pld6 (phospholipase D family, member 6)
- rfx2 (regulatory factor X, 2 (influences HLA class II expression))
- rnf8 (ring finger protein 8, E3 ubiquitin protein ligase)
- ropn1l (rhophilin associated tail protein 1-like)
- sass6 (SAS-6 centriolar assembly protein)
- si:ch211-225h24.2 (si:ch211-225h24.2)
- slc71a1-1 (solute carrier family 71 member 1-1)
- slmapb (sarcolemma associated protein b)
- smc1b (structural maintenance of chromosomes 1B)
- spata6 (spermatogenesis associated 6)
- spmap2 (sperm microtubule associated protein 2)
- stk33 (serine/threonine kinase 33)
- sycp1 (synaptonemal complex protein 1)
- tdrd1 (tudor domain containing 1)
- tdrd15 (tudor domain containing 15)
- tdrd5 (tudor domain containing 5)
- tdrd6a (tudor domain containing 6a)
- tdrd7a (tudor domain containing 7 a)
- tdrd7b (tudor domain containing 7 b)
- tdrd9 (tudor domain containing 9)
- tex14 (testis expressed 14, intercellular bridge forming factor)
- tex15 (testis expressed 15, meiosis and synapsis associated)
- topaz1 (testis and ovary specific TOPAZ 1)
- tp53 (tumor protein p53)
- tpgs1 (tubulin polyglutamylase complex subunit 1)
- trip13 (thyroid hormone receptor interactor 13)
- ttc12 (tetratricopeptide repeat domain 12)
- ttc21a (tetratricopeptide repeat domain 21A)
- ttk (ttk protein kinase)
- ttll1 (tubulin tyrosine ligase-like family, member 1)
- ttll3 (tubulin tyrosine ligase-like family, member 3)
- vip (vasoactive intestinal peptide)
- vrk1 (VRK serine/threonine kinase 1)
- xrn2 (5'-3' exoribonuclease 2)
- yif1b (Yip1 interacting factor homolog B (S. cerevisiae))
- ythdc2 (YTH domain containing 2)
- ythdf2 (YTH N6-methyladenosine RNA binding protein F2)
